Organism: Gallus gallus
Source: Gene Ontology annotations
Aspect: molecular function
Evidence codes: IBA biological aspect of ancestor; IEA electronic annotation; TAS traceable author statement

Genes annotated directly (3):
- ASL1 (argininosuccinate lyase 1): enables, TAS PMID:11258884; IEA
- BFSP1 (beaded filament structural protein 1): enables, IEA; IBA
- CRYBB2 (crystallin beta B2): enables, IBA; IEA

Genes annotated directly: enables, IEA (6):
- BFSP2 (beaded filament structural protein 2)
- CRYAA (crystallin alpha A)
- CRYAB (crystallin alpha B)
- HSPB2 (heat shock protein family B (small) member 2)
- MIP (major intrinsic protein of lens fiber)
- VIM (vimentin)

Genes annotated directly: enables, IBA (8):
CRYBA1, CRYBA2, CRYBA4, CRYBB1, CRYBB3, CRYBG3, CRYGN, LOC107054425

GO term: structural constituent of eye lens
The action of a molecule that contributes to the structural integrity of the lens of an eye.
Identifier: GO:0005212
Parent terms: is a structural molecule activity
